Gene list: Multiple, subcutaneous nodules
Species: Homo sapiens
Database: Enrichr library DisGeNET
Set type: genes associated with a disease
Resource: https://www.disgenet.org

Genes (64):
ACVR1 AKT1 ANTXR2 APC APOE C4A CCR1 CDK4 COL1A1 CTNNB1 CYLD DACT1 DDIT3 ECM1 ERAP1 FAM20A FAS FERMT3 FGFR1 FGFR2 FUS GJB2 GLA GNAS HLA-B
HMGA2 IDH1 IDH2 IL10 IL12A IL12A-AS1 IL12B IL23R INSR KIT KLLN KLRC4 KRAS LEMD3 MDM2 MEFV MLX MMP2 NAGA NOTCH3 OCRL PDGFB PDGFRB PIK3CA PORCN
PSMB8 PTEN PTH1R SALL1 SDHB SDHC SDHD SEC23B STAT4 TEK TLR4 TSC1 TSC2 UBAC2
